# Congenital mitral stenosis

Organism: Homo sapiens
Source: Enrichr library Rare Diseases AutoRIF ARCHS4 Predictions
Set type: genes associated with a disease
Resource: https://amp.pharm.mssm.edu/geneshot/

Genes (200):
ABL1, ACIN1, ACO1, ADCY6, ADIPOR2, AFF4, AKT1, ALB, ALDH4A1, ALPK2, AMBP, ANKRD52, ANO6, AP3D1, APOH, ARHGAP35, ARHGEF11, ASXL1, ATP2A2, ATP2B4, ATRN, ATXN2L, BLTP2, C3, C4A,
C6, CARM1, CCAR2, CDC42BPB, CERS2, CGNL1, CLIC4, CLTC, CLUH, CMTR1, CNOT1, COL18A1, CPB2, CTNNA1, CTNNA3, CTNND1, CYP2C9, DAG1, DDB1, DDX42, DIDO1, DLST, DVL3, DYNC1H1, EIF3B,
EIF4G1, EPB41L2, ERF, EXOC6B, F2, FAM168B, FHOD3, FKBP10, FTCD, FUBP3, GANAB, GATA4, GBF1, GCN1, GLUD1, GTF3C1, H6PD, HCFC1, HDLBP, HERC2, HIRA, HNRNPL, HNRNPU, HNRNPUL1, HPR,
HSPB7, HTT, HUWE1, ILRUN, INCENP, INPPL1, IPO7, ITIH3, KANK2, KDM3B, KDM5C, KHSRP, KIF13A, KIF1C, KIF26B, KIFC3, LAMB1, LAMB2, LAMC1, LARP1, LGR4, LMNB2, LRP1, LRP5, LRRC59,
LSS, MACF1, MAP4, MAT1A, MCM3AP, MFN2, MGAT4B, MICAL3, MLEC, MMP15, MOGS, MPRIP, MTARC2, MTOR, MYL4, MYL7, MYO1C, MYOCD, NCKAP1, NDST1, NEBL, NFE2L1, NID1, NOMO1, NOMO3,
NOP9, NPLOC4, NUCB1, OSBP, P4HB, PALM2AKAP2, PANK3, PCYT2, PHRF1, PKP2, PLCB3, PLN, POLR2A, POM121, POPDC2, POR, PROC, PRPF8, PRRC2A, PRRC2B, PTPRK, RAD23B, RP11-415I12.2, RP11-958N24.1, RPTOR,
RRBP1, SEC16A, SEC16B, SEC61A1, SERPINA4, SERPINA5, SERPINF2, SH3PXD2A, SKI, SLC12A4, SLC2A2, SLC39A14, SLC39A7, SLC41A1, SLC4A2, SMAD6, SMG5, SNX33, SPTAN1, SPTBN1, SRCAP, SREBF2, SRRM2, STRN, SUPT6H,
SURF4, SZRD1, TAOK2, TEAD1, TECRL, TJP1, TJP2, TM9SF3, TMEM63B, TRIP12, TRRAP, TSPAN9, U2AF2, UBE3C, UBFD1, UBP1, UBR4, UGGT1, UPF1, VWA8, WWC2, ZC3H7B, ZCCHC14, ZDHHC5, ZNF664
